kidney rhabdoid cancer
Homo sapiens, Harmonizome dataset DISEASES Text-mining Gene-Disease Association Evidence Scores

A embryonal cancer that is located in the kidney. (Human Disease Ontology, DOID_3674)

Set type: disease
Association: gene-disease associations from automated text-mining of biomedical literature
Measurement: association by text-mining

Genes (8):
SMARCB1, CKM, MB, PTPRC, B3GAT1, WT1, ENO2, CD99
